microRNA set: NONHSAG022594
Species: Homo sapiens
Database: miEAA, NPInter precursor

microRNAs (3):
- hsa-mir-181c
- hsa-mir-181d
- hsa-mir-216b
